Organism: Homo sapiens
Source: GTRD 20.06 (part 3 of 6)
Method: at least one ChIP-seq meta-cluster of the factor in the promoter, -1000 to +100 bp from the transcription start site

Bound genes, continued:
PRMT1 IL5RA RNU6-1110P ZNF56P ENSG00000249209 AC114956.1 TBX10 AC010735.2 PPARGC1B EEF1G SRP72 FYB1 SH3GL1 SLC25A37 RPL18A KCTD17 KAT14 MAGI2-AS3 IPO13 PDCD5 CCT7 AC012510.1 AC005540.1 COBLL1 CNTN2
H2BC6 BICRA-AS2 ENSG00000151327 ENSG00000230832 CBR1 SERPINB8 AL031710.2 ENSG00000274977 SLC25A10 MIR2355 CIC ZNF276 PDHX AC109322.1 TIMM10 AGPS-DT AC010319.5 RBM15 KIAA2013 PAF1 CDC42EP3 HCLS1 HYPK SPOP KCNA2
CNTROB RPRD1B MBTPS2 ENSG00000226853 ZNF813 ENSG00000260498 ZNF653 TRAF4 TMEM168 ZRANB2 C19orf48P PERM1 PSMB3 FBXO7 PIP4P2 MYB ARID3B CEP295 ENSG00000279576 SLC4A8 LINC01485 ADK TNFRSF9 CD99P1 ENSG00000167807
SLC45A4 LINC02569 CDC42 AL392086.1 CGGBP1 VPS51 TKFC PCDH1 SLC75A1 ZNF703 AKAP3 TMC8 GRN CDK5 ACLY RNU1-38P SHISA7 CALU ENSG00000277269 FRS3 JAK2 ARHGAP25 C3orf38 ENSG00000238287 COL16A1
MIR3164 NLGN2 SPMIP6 AKAP8L ZNF367 CDK6 ENSG00000253172 ATAD2 ENSG00000259467 EEFSEC NDUFAF3 RASSF7 SLC6A6 FYRD1 METTL26 RASL11A UBE3A PPA2 PLIN4 PIK3CD ERP29 NAF1 CLK1 SRXN1 HIKESHI
ENSG00000250576 ENSG00000263809 ENSG00000233672 ATP6V1G1P2 NUTM1 TRAV8-3 POLH ZNF705A TSNAX-DT SNTG1 ENSG00000225938 ZNF671 RNF43 VAMP7 ENSG00000228201 LRRC58 ARTN ARFIP2 RPL37P10 U47924.2 SLC5A5 PREB SEPHS1 IFNA2 GPN1
RAB3B KCNQ4 ENSG00000250309 PVRIG ID1 CCDC12 CFAP100 WRNIP1 NCKAP1 TRAF2 CCRL2 MEA1 ACADS RNU7-60P NEK7 LINC02391 AC005394.1 PRANCR PPIG YPEL3 F12 RNVU1-27 INTS9 CA2 ENSG00000254197
RFXANK MIR301B TRMT1L ZNF516 TTC1 ENSG00000278861 ENSG00000230124 ANKRD13C PDP2 RALY ENSG00000259685 MTRR PMVK BTRC TTLL3 MANEA ENSG00000224505 AL137060.3 EIF4G3 ENSG00000260420 MTURN AHNAK RMDN1 GNL1 MIF4GD-DT
STARD10 ERCC1 APLF NPR3 LOXL2-AS1 TMED7-TICAM2 ANKS6 ZC3H13 POLR2K MIEN1 LINC02593 CLINT1 CHPF2 ENSG00000116957 NAPEPLD LPCAT2BP MCRIP1 RNF111 SCLY TMEM182 AC022784.3 CLN6 TMEM123 SLC29A2 PPFIBP2
SNRNP40 LINC02102 ENSG00000256128 TARS2 ENSG00000166848 CHPT1 MC4R DNAJC1 GDF5 RHOH NEIL1 PNO1 MACROH2A1 TCF12 FBXL19 C1orf216 TAF5L ENSG00000267905 ENSG00000224886 WDR35-DT TNFSF11 SNORA37 PDSS1 MLKL DHX36
HNRNPH1 COP1 DRAP1 TRBV29-1 Z99572.1 NDUFA6 COMMD9 ENSG00000228974 ENSG00000268173 H1-2 SVOP SNORA78 ATXN7 EPN3 KLHL29 LINC01697 DLG5 AC012435.3 ZNF620 GAS6 ENSG00000267426 METTL25B C6orf62 AL158152.2 SYNE1
CFAP61 BASP1 ENSG00000279023 DEAF1 RTKN2 ISOC1 ENSG00000270982 AP3M2 LARS1 MGC12916 ANO6 BIN1 STIMATE-MUSTN1 MRPL16 DDX11 RNY3 LINC02028 CCDC186 LPAR5 MRPL42P6 ENSG00000260031 MTRFR ENSG00000237947 PDLIM5 THEM4
MIR4505 COX6C SEMA3B TES ENSG00000260870 LINC00173 AGK-DT ADCK1 RN7SL784P POLR3H ENSG00000258790 ATP8B3 UBE2N MUC4 TXN2 SARS1 AC024361.3 NAXE FCGR2A IGLV1-51 TMEM252-DT NOX5 ST6GALNAC3 RUBCNL CD151
THAP5 C16orf54 AC023790.2 INTS13 SLC25A23 CD33 NSD3 LRRC8C UBE4B FAM216A COPS8 GAREM2 NTHL1 PSMD3 IL40 AP003419.3 GFM2 IFT20 MFAP2 CDK9 MAPKAPK5-AS1 HS3ST5 ENSG00000270689 PRSS23 ENSG00000234061
HLF TBC1D22A DRG2 UQCRFS1-DT ARPP19 LOC124904890 YAF2 RPS15AP29 TMEM240 MIS18A RGS16 C11orf98P3 NRIP3 STK4-DT AL161640.1 PDK1 LINC01056 ZC3H7B PCNX4-DT OPLAH QTRT2 AC114271.1 ANKRD35 PRDM16 JAGN1
ACAT1 AGO2 SH3BGRL3 CT75 FAM204A ZNF790 PKDCC P3H1 ATP5MC1 SNAP25-AS1 FBXO11 DYNC1LI1 FAXC GMIP C12orf57 TAGLN2 ZNF7 BORCS7 ZFYVE26 CCT6B SACK1G CFL1 LY75-CD302 CTNS TDP2
CFP CECR2 FBXL14 CFAP184-OT1 MIIP GNB3 SPPL2B AC009133.4 ZNF146 BICDL1 PLEKHG5 ENSG00000259354 KIF14 RBKS ZFYVE21 VWA8 UQCRB ATXN1L ENSG00000259003 ENSG00000267395 ENSG00000205971 ENSG00000271680 AKR1B1 C22orf46P AL034374.1
FOXI1 AL450344.3 HRK PXMP4 SPTBN5 HEY2 DHTKD1 GOLGA5 ENSG00000263013 ITPA VPS35 FRMD5 TPD52 TBC1D10A FBXO44 AC021087.4 CBX2 AC010504.1 ZNF770 AL031665.2 GLRB CPT1C SPEN-AS1 CS ZNF283
EFHB FAM120A ATP13A2 PTPN9 ENSG00000239969 ABHD14A GCNT2 WNT3 EIF2D ENSG00000260549 ZNFX1 VMA12 SRPRA ALYREF TRGV9 CD5 SKIDA1 CENPX PLEKHG1 ERICH6 GUF1 SDF2L1 PCMTD1 AL512652.1 ACTG1
GMPR2 CAP1 PRKCA EFCAB12 RPRD1A HOXC6 ENSG00000258017 UBE2W PRKAB2 ICAM4 HDAC2 ATP6V0C AL118558.3 USP22 UBN1 ENSG00000227813 AL161937.1 LY6E LRRC28 SBF2 C5orf63 DNAJB1 TEX19 VWA8-AS1 ADGRA2
CCNI AL020996.1 UFL1 EPHB4 AC087481.3 AC063923.2 HYMAI DRAM2 ENSG00000278144 MAP3K2 USP3 PNN RNVU1-14 CSF2RBP1 MIR5087 MYCL AP1M1 ENSG00000282682 MSANTD2-AS1 CAPRIN2 MAPK11 CNST CNOT6 CRIM1 GMCL1
AC016526.4 SLC27A2 ENSG00000213016 AL158151.3 LHFPL6 ENSG00000253535 ENSG00000255606 ENSG00000233529 GABBR1 PLPP6 MCF2L TLNRD1 ENSG00000223635 ENSG00000236255 ZKSCAN3 SOD2 FANCI CDK12 CNKSR3 FARP2 NAT8 ENSG00000279631 CLUHP3 RASSF3 PLD6
CADM1 UBE2L3 FAHD2B NACAP2 SMC3 SDHAF4 REX1BD NDUFA9 CNKSR2 HSH2D USF1 AC100835.1 ENSG00000259843 AP1S1 PLOD2 CHIC2 ENSG00000215154 RMDN2 MAT2B NEMP2-DT NHERF2 H2BC9 ZMYM5 ENSG00000255441 XBP1
RAD52 SNHG19 IFT122 METTL5 ANO8 RNU6-1095P GALC DNAH14 ZDHHC1P1 NDUFS2 ASB1 NT5M SLC60A1 ENSG00000260233 B9D1 SH2B2 ZNF491 RINL SENCR MADD ENSG00000236008 PRDM11 KCNN3 FOXJ2 WDR38
AC011939.2 RNF14 AC007556.1 UBE2E1 ENSG00000279433 IGLV1-47 LINC00463 STK11IP ENSG00000272145 ENSG00000229140 LOC107984643 EIF3D SIGLEC8 AGBL5-AS1 FAR2 ABHD16A USP42 PTCH2 ENSG00000254363 SNX18 NOL6 SAFB2 ZNF841 ANK1 E2F3
AC137936.1 AKR1B15 NRN1L CATIP-AS1 FSBP ENSG00000204791 RAB38 RNPC3-DT EMC6 METTL6 COCH GALNT6 TBL3 MINCR AC012676.3 E2F7 AK6 ATG10 AC245140.2 AC005332.1 CATSPER1 ENSG00000229334 AC005523.1 ENSG00000223401 TLN1
PLEKHM1P1 CDCA7L MT-ND3 PCSK6-AS1 DDHD1-DT ENSG00000264668 SNORA80B YWHAG BRD7 SUFU AP005273.1 VPS50 ENSG00000257221 ENSG00000261242 PLD1 ENSG00000232553 EVPL H4C5 HADH GNPTAB SAMD14 SPOPL ENSG00000280530 SLC25A18 FAM53B
RNU6-362P ACACA PSME4 ENSG00000256950 SLC2A1 LIME1 PEX12 AC021491.1 TMEM65 DIDO1 LITAF CFAP157 ENSG00000262248 AL161421.1 BAD ALLC ACAD8 ITGAX TRIM7 RTN4R AMN1 AC087289.2 ZSCAN22 BCL7B SNRPA1
ADAMTS3 L3MBTL4 MT-TF FAM228B AP3D1 ST8SIA5-DT LPGAT1 MAPK10 KCNK1 ZCWPW2 ENSG00000253603 ENSG00000224093 CRCP CREBRF FGF20 CCDC69 AL121985.1 SLC38A12 CD226 NBPF11 SDR39U1 RNF222 DDX3X RNA5SP103 ENSG00000224535
ESYT3 ENPP7P14 PPARD DISC1 INPP4A ENSG00000223791 ERCC4 RN7SL3 CALML4 AC090912.1 SPATA24 AHSA1 PCBD1 TACR2 SPTY2D1 OVOL1-AS1 ECPAS ENSG00000274798 MLX MYO18B NOL3 FAF1 THRAP3 CCDC14 CEACAM21
MGAT5B WDR5B CHMP4A MLLT1 CNPY4 ARHGAP29-AS1 MALSU1 EIF5A TSPAN31 GAS2L1 TRAK2 PMS2P3 KCNN1 EXOC4 RAC3 AC092652.2 ESRP2 ESPNL AP006623.1 ENSG00000283587 ZFP37 HMGA2 OPN3 C17orf67 ENSG00000279504
BLOC1S4 CCDC28A-AS1 TMEM219 USO1 WDR54 PRELID3A KRTCAP2 ENSG00000232756 UPRT DUSP12 SMAD3-AS1 LTA ITM2B SORD2P SMC1B BCKDHA WWP1 ENSG00000255552 SRSF7 ENSG00000204060 DNAJC16 TRAPPC2 MTERF2 SARM1 ENSG00000272146
SNX19 JARID2-AS1 ENSG00000256171 POFUT4 ACTN1 PRKCD NKG7 GINS2 SLC16A11 SALL3 PEX14 LRIG2-DT ENSG00000280205 TSLIG1 BOP1 PRR12 SMPD4 CEP162 ING3 GNAS RGL3 MED12L PPRC1 UBAC1 RNF8
DMAP1 ETFA SELENOK EPN1 RNF139 MIR6075 ASPHD1 KPNA1 RPL14 ENSG00000186301 AC104758.2 RPL23AP15 SLC1A7 ROCK2 FGFBP2 ENSG00000234962 TGFBR2 MVP FRRS1 CCDC148 RAB37 MIR1302-8 ENSG00000230612 ZNF790-AS1 RPL6
ENSG00000230658 ENSG00000273155 DUS2 TIMM44 ZMYM2 ENSG00000263293 DDX21 ANKRD9 PDXDC2P NUP50-DT INSIG2 PTPRU UNC50 SUV39H2 SENP1 SMG1 HLA-DRA PCCA FCGRT GAS2 AC012366.1 GLTP HSPA8 TRADD MTHFS
RC3H1-DT SSC4D SNORD27 PNPLA4 MROH8 MIRLET7F1 RNF227 ENSG00000259053 ENSG00000229947 IDI2-AS1 AP1S3 PROB1 BTBD3-AS1 TRIM22 AL356488.2 POMGNT1 TFAP4 NKAIN2 ENSG00000232354 BCLAF1 SNX25 EME2 ENSG00000267583 MAPKAP1 B4GAT1
MIR3927 FSCN3 ENSG00000282527 CTNND2 PRKAR1B-AS1 TEAD3 ESM1 GXYLT2 SLC2A4 SYNGR1 MT-TK WIZ CSF3R REEP2 RPL27A FANCL RNASEH2C LOC388282 OSBPL8 AQP11 CCND2-AS1 DHX58 PHF19 SPART ARMCX5-GPRASP2
RNU4-38P IL12B NDUFB6 GOLPH3L LOC105370947 P3H3 FAM3A BOD1 AC136475.5 MIR6813 DNPEP-AS1 ENSG00000253653 PMEL ENSG00000214301 FUT8 ANKRD46 ENSG00000183055 AP001432.1 SNHG5 ZNF66 ENSG00000224614 UTS2B HACD4 AC099811.5 CGAS
CEP57 SIRT2 VRTN ENSG00000277718 TMED7 RCC1L LINC00921 CYB5A MRRF PSMA6 GGCTP1 MLH3 ENSG00000181135 EID1 RNASET2 DDX39B LRAT ENSG00000267598 LINC03052 IRF7 BCL7C OGFOD1 FABP5P5 RPL36A-HNRNPH2 ARHGAP27
ENSG00000272617 ENSG00000256103 TSKU-AS1 PIN1-DT GAB2 LRRC14B ZRANB2-DT ENSG00000260274 ENSG00000278050 LINC01465 USP20 BRD8 TBC1D30 TMEM53 CFAP57 LOC105371773 BLOC1S1 ENSG00000228175 SLC66A1 TM9SF4 MFAP3 OSM RFPL2 KLF3 USP15
ANAPC15 YY1AP1 ENSG00000231799 PBXIP1 PDCD11 ENSG00000253266 NKAP ALDH3A1 DDX55 TRMT44 GFOD1 ATP6V1C1 NEDD4L UBE2Z EDARADD OTUD4 CD44 AC019254.2 SLC25A40 ENSG00000233797 ZNF250 ITFG2 AL645608.2 WFIKKN2 AC107074.1
STAU1 JAKMIP1 RPS4X VPS41 ENSG00000242759 TNFSF13B TMA7 C21orf91 COL11A2 RPF2 DNAJB6 ZNF546 ARB2A MATCAP1 TFAM ENSG00000282996 PDLIM4 EIF2B2 ZNF442 ZNF217 AAK1 ENSG00000260992 FOXP4 CMC2 TM9SF2
AC100791.2 ETAA1 MCIDAS ENSG00000274874 CLDN10 ENSG00000255045 RNF166 POLR3G NIPA1 AKAP6 RNASEK-C17orf49 CYP4F26P WTIP SPC24 PABIR3 LRRC32 ENSG00000228485 HS6ST1 MIR6763 IBA57 CEP104 LINC00589 WDSUB1 ENSG00000262651 KIZ
TNFRSF6B SLC39A8 SNX2 ENSG00000248121 ENSG00000268790 ENSG00000218018 MYNN LOC101929698 STAP1 FOXA1 SNX17 PPP2R2A CR559946.2 USP28 LOC124902860 TMEM41B SLC25A24 TNRC6C 5S_rRNA LOC105374971 TSPYL2 PPM1J RPS20P28 ALKBH2 MRPS2
SLC35A3 H3C6 HAVCR2 PARP16 AL121906.1 FIP1L1 CCDC88A GCDH SGTA RETREG1 ALG12 ZNF530 TUT7 IQCH REEP5 CIRSR TCERG1 KMO PTK6 SOCS2-AS1 NDUFB7 ZNF562 NDUFA1 ZNF655 RNU6-9
OR5A2 AL445471.2 POU2F1 RHBDD2 ENSG00000233511 GAD2 DRC3 TYK2 HOXA10 NOP56 COPZ2 IGF2R PPTC7 CDK4 ENSG00000225098 MRPS30-DT COLGALT2 XKR4-AS1 AL357033.3 ACTMAP RAB33B-AS1 MOB1A SNAPIN RBM26-AS1 NSUN2
ENSG00000204709 AC073655.2 RPS7P1 ENSG00000227540 SLC31A2 EFNB1 PLRG1 CRIP3 ENSG00000280417 ENSG00000249189 RNU6-1190P AC009163.7 RPL21P2 FARS2-AS2 CLN5 MBLAC2 SLC11A2 PDCD2L AC010980.1 MILR1 HSBP1L1 PTPRG PLS1 SART3 CCND1
GTF3C5 SDC1 XPR1 ARFGEF1-DT CHCHD1 AC023511.1 ATF7IP2 TNFRSF10B-AS1 PKNOX1 IER5L NECTIN1 ENSG00000271099 MIR200C GPR141 GALNTL6 RPGR DUSP22 COA8 SUGT1P3 TWSG1 ZNF554 PACRG-AS3 ZNF440 TERT PIWIL4
PSMD9 ZNF639 ENSG00000267334 ENSG00000232480 BRF2 ENSG00000272834 ANKLE2 ELMOD2 GPN2 FAM131C PI4KA ALS2 WDR48 RNU5D-1 CAPN5 CCDC138 TBC1D5 AGXT ZNF821 PCSK4 BLCAP MRPL19 ENSG00000269303 ENSG00000214759 AC105020.1
AC124283.1 PTPN23 AL354726.1 ENSG00000197099 ENSG00000270552 HLA-J MGA AC139530.1 SERTAD1 TRIM8 AK4 GNAL ENSG00000273062 HMGB2 BMP6 RAB23 ENSG00000239203 ABCA7 RN7SL36P LIF-AS2 RPF1 TOB2 MIR623 PACSIN1 TRPC5OS
SPAG4 CCNT2 SACK1H THAP7 MOV10 BICRA MRPS5 INTS7 ENSG00000279630 PAOX MARK3 YARS2 AL158801.3 ADARB2-AS1 AC090970.2 CPSF4 ENSG00000230313 CHD1 PTH1R COMMD7 DNAJC9-AS1 CILK1 ALG14 LGALSL ADRA2A
ZC3HC1 MIR181A2HG ZMPSTE24 ENSG00000225969 CD40 SCYL2 CYP1B1 CTC1 AKIRIN2 CXorf58 MBIP AP000786.1 AC004233.3 MMP15 PFDN5 PCSK7 AKIP1 AC004854.2 REV1 HMGN5 TWSG1-DT GNPDA2 AC025280.1 CACNA1G-AS1 AC137590.1
APPL2 TOB1-AS1 MIR4500HG LOC101928053 SEC23B TRAF3 AC011461.1 ATRNL1 ERN1 TUBGCP3 PTGR3 TIALD ARID1A ENSG00000225760 ARRB2 DNAL1 CTRB1 SCN5A LINC02643 TMEM214 FGFR1OP2 MAPDA CD320 MIR4456 EMCN
TLX2 SLC44A4 ITPRIP GGH NUP88 H2AC9P AC118553.1 RAF1 RPS10-NUDT3 CACYBP GLRX5 STAG2 ENTPD6 C2orf48 ENSG00000228242 GPAT4 UQCRH CAMSAP3 ZC3H12A CD80 COMMD3-BMI1 CNOT2 CCL19 AC087500.2 RPGRIP1L
ENSG00000238045 ELOVL6 AC140658.2 CPSF6 ENSG00000254106 PECR ZNF107 CCDC3 GIHCG CDK5R2 CRMP1 CLASRP PSME3 CRPPA-AS1 AP001453.2 KCNK12 PCGF3-AS1 GADD45GIP1 UBE2H RNF216P1 SHISAL2A FLT1 LINC02846 ENSG00000214533 SPAG8
ATP13A4 ARRDC4 RNF186 MTO1 ZNF692 COPS7A NEURL1 LOC124904695 ENSG00000247049 PDLIM7 MMRN1 EXD3 RWDD2B RNA5SP379 ENSG00000279157 ATRX PTPRA MS4A5 ENSG00000226747 FBXO38 LARP4B FOXA3 DHFR2 SF1 CCNK
ATPSCKMT ENC1 IK CD58 TSHZ1 ENSG00000261471 FANCA FAM171B TRPC1 ILRUN-AS1 C6orf141 TGOLN2 TP53TG1 ENSG00000203761 C9orf40 TXNDC17 AL117378.2 OBSCN-AS1 AC024475.1 PARD3B MIR4515 ZBTB8A AC104123.1 ENSG00000271991 TFRC
IDH2 ENSG00000249372 ZBP1 KDM2A ENSG00000240535 TRAJ35 ENSG00000283619 ENSG00000268870 ZNF555 ICMT-DT TMOD2 DPYSL4 TSPAN1 ENSG00000257921 RPS6KA2 ENSG00000215158 CHID1 ZNF486 ENSG00000258446 ILDR1 ENSG00000283234 NUDT15 SNAP29 RN7SKP235 ZBTB20
CFAP97 RARS2 APP PPA1 KCNIP2 MIR1205 SEC61A2 AL645608.4 COPRS CAT EHBP1L1 NEURL3 RNA5SP90 ENSG00000244627 MIR4733 UBE2C BST2 NANS CCT3 PACRG AL391863.2 KCNE3 B4GALT6 TBC1D4 CMAS
ZMYND12 ENSG00000236200 GSK3B UNC45A SFXN5 CAV1 AL731577.2 EBF1 MIA2 ASPH ENSG00000272657 FRMD4A FAUP4 SRFBP1 ENSG00000242156 MRPL40 RASGRP3 PCTP PRPH ARRDC3-AS1 LINC02280 CENPP EXOSC5 MRPS33 KPNA6
FA2H UPK3B BEST1 DCAF7 ENPP4 OSBP2 RNVU1-3 WDR83OS H2AC13 PHLPP2 SCLT1 HPS6 CSNK2B IFT88 ZFAND2A-DT ZNF823 NUP37 PALM2AKAP2 SLC23A2 PIAS4 SMCR8 WDR12 HNRNPU IL10 C20orf203
ASCC1 LINC01480 CERK ENSG00000249738 RFWD3 TMSB10 AC007384.1 TTC14 RNF150 NT5DC1 BX539320.1 ZNF704 CNP ENSG00000225138 AC100793.2 TMEM79 EDEM1 MXD1 NIBAN3 KMT5C ENSG00000273299 LOC124904963 IGLV11-55 ENSG00000258665 IQSEC1
THNSL1 SH2D2A CCDC137P1 TMEM210 FARSB ZSCAN2 SRSF10 ESPL1 LOC101927259 ENSG00000283580 RHBDD3 ELP4 PROSER3 INSM2 KLHL24 CARD19 PISD PRDX1 ENSG00000225981 MIR365A MRPL14 AC104129.1 H2AC20 IL17C SLC37A4
MIR378D2HG MPLKIP ANKRD50 SGO2 ENSG00000240216 RAB1B RBM12 BRAP CRNKL1 STXBP5L LINC02226 B4GALT4 MIR107 LSM7 SLC41A3-AS1 STARD7 ABT1 ITPKB-IT1 LSP1 TP53I13 ZNF451 FAM194C MYBBP1A HECW2 STIM1
HPCAL1 ENSG00000274322 ROBO3 CYRIB PAK2 METRNL HMGN3 TNS4 PLPP5 CEP78 DNAJC18 PTGER1 ZNF780A PKN1 CRTC3-AS1 VAV3 FKBP10 WASF2 DIMT1 ELAPOR1 GSTCD ENSG00000159239 AL121944.1 DRC2 LRRC8B
CSE1L LILRB1 LINC03143 NOTCH3 BOLL MTHFR PRODHLP GANAB SPATA7 SNX6 ZNF106 LOC124900217 ENSG00000258569 BMI1 NBPF12 C10orf67 PDE4D ENSG00000260865 FBXW7 GPT2 AC008438.2 SYNC DHRS7B TXNRD1-AS1 GSTA3
FGF17 SLC25A44 MAN1A1 MTX1 PDS5B PRRC1 NTNG1 EXO5 TMED10 RGS6 INTS4 ZNF500 ENSG00000233155 TNIK CPA1 LINC03034 LDLR FZD7 ENSG00000254974 ABCA2 AC112219.2 NEURL2 HGFAC GCHFR POLR2I
ANAPC10 HAUS3 EDNRA PDCD2 KLHDC2 PSRC1 C19orf25 NDUFAF5 MIA ENSG00000275395 TRIB1 MYCN ENSG00000257343 SMURF1 AGBL2 NIM1K BCAT1 RND1 ENSG00000239985 ZHX3 SDK1 AL157762.1 ANAPC5 NCOA1 AL358933.1
AC087239.1 DCP2 CRY2 MIR191 ICMT SERPINF1 SUPT5H DNTTIP1 AADAT SDK2 LNCTAM34A MRPL38 VCAN NUDT2 MRNIP-DT ENSG00000258941 ZNF512 BRD1 AP001160.2 H2AC25 GOLGA8B TAB3 PRRC2C INF2 LRIG2
MATK PITPNB ENSG00000277602 TRIM38 SOCS7 ENSG00000230641 ENSG00000246263 BRSK2 ZNF630 DNAJA2 CHAF1A AC002310.4 ESRRA RELL1 TOMM20 ENSG00000242073 ATL1 ZKSCAN4 PLXNB1 SLC12A9-AS1 KU-MEL-3 RUVBL1 TTPA TSR1 TYW5
FERRY3 CFAP58-DT LOC124900375 SAMD4A ZNF700 PAX5 FUCA1 KRT80 CRIP2 MYL6B-AS1 PER3 ZNF579 ENSG00000254791 RC3H2 UBXN10 BRIX1 AC015726.2 DHRS13 AC016700.3 ZNF354A MSANTD2 IPO9 JAK1 AC084809.1 ENSG00000275945
CCSER1 MTMR3 PLBD2 CD81-AS1 FASTKD5 ZNF252P NCR3LG1 ZNF689 GTPBP1 RNF215 MIR4733HG TTC13 LINC00334 CAP1P2 AL024474.2 SCFD1 MIR7156 GJA3 FAM3B UMPS NIFK ALDH18A1 SNRNP27 BECN1 GOLM1
PUM1 NIF3L1 PNPLA2 STN1 FCAMR HMG20B FIS1 ULK3 DRC9 ATP7B EPHA1 LINC00426 TNFSF9 CPPED1 PJVK RNU6-951P GADD45A TMED2 ZNF487 CAPZB PRR29 MIR496 B3GNT6 PANK4 CDC20
TMEM127 RNASE4 AC020978.4 PRKDC CD28 IQUB NUFIP1 MKLN1 FAM87B CCDC169-SOHLH2 DEXI NHERF1 ATP11A NBPF25P TRBV8-1 PODXL2 CASK SLC5A10 TBCB RNU5B-1 RHCE APOBR LINC02623 GRHL3 HCP5
AC005740.4 ENSG00000235141 KCTD13 AP2M1 ENO2 LOC100420066 RPS11 ENSG00000271698 LEPROTL1 LIAS CDYL WIPF2 ENSG00000219487 ZC3H18 ENSG00000176912 TSEN34 MTNAP1 LOC124905092 TEN1 AC134772.1 MRGPRG-AS1 AC010198.1 CLSTN3 SH3KBP1 RN7SL443P
U2AF1L4 ZNF614 NAE1 SPEN SESN2 ENSG00000231906 MRPL54 PGAP2 C19orf44 AC090948.1 MAP1LC3B2 RPL5P24 ENSG00000272888 PRSS53 TMEM179B MYO19 RDH13 SMIM12 HMGCS1 MTCL2 ENSG00000274346 STARD4 CRTC2 TRPC4AP KAT6B
MIR6127 ENSG00000228917 ATP13A1 ARPC5L TRAPPC8 UBN2 NINL FCRLA STARD5 DDX42 LYPLAL1-DT TRDV2 ENSG00000244560 CYP51A1 MLST8 HNRNPA3 PPP2R5CP CR1L PRKD2 PA2G4 LOC730098 NAA38 ENSG00000255400 DEGS1 SELENOF
RHPN1-AS1 SPATA32 ERV3-1 RAD51D TPRG1L MT-TQ PRKCQ IGFBP3 PEX5 CNNM2 UCHL1 INTS6 LINC02985 KIF23-AS1 MYCBP AP001437.1 SUGT1 GAPLINC LINC02971 RNF114 RN7SL275P LRCH3 AP001107.5 SAPCD2 DDN-AS1
COQ4 SMUG1 SENP8 NALCN CDC42SE1 NT5E AC099552.3 HIF1A ENSG00000226036 ING4 RELL2 AARSD1 DUX4L17 LOC101928893 GNG5 PARD3 CHST10 CD247 NDUFS1 B3GNT5 SYNJ1 CLCF1 DMTF1-AS1 H4C11 ELAVL1
ARF6 HERC5 LYVE1 MKNK1 M6PR VSIG10 ZNF37BP GATD1 LOC105371240 AC078846.1 TST ENSG00000188002 ENSG00000253269 ZNF786 SLC2A9-AS1 GTF3C2-AS2 ARHGEF26-AS1 PNOC C6orf52 AC104662.2 CAB39 ZNF225 TTC27 GSTM4 CPA3
H2BC13 NCBP2-AS1 SLC35C1 DCAF15 ACTB SLC26A6 ERVK3-1 EGR4 PNKP PDE6D C19orf73 CABLES1 NPC2 AC068295.1 ZNHIT6 PRSS27 FGFR1 ENSG00000238164 HMGB3P27 ACYP2 TTC5 H3-3B SPACA6 SLC15A3 SLC25A5
AC105265.4 ENSG00000133961 LIMD2 THAP12 MLEC CRYGN ACO1 PLK5 KLHL6 CALM2 ADAMTSL2 LINC00163 GSR IMPA2 PRKCH MIR1302-3 LINC01104 TRAPPC3 FIZ1 SIAH1 PGAM2 TXLNG NFIA NXF1 TASOR
STX17 TEX30 MIR6888 CCDC33-AS1 ZNF444 VPS13C PELI3 CLEC11A GSTZ1 SCAMP5 SURF4 ENSG00000230910 CNR1 RABL2A CPSF7 RPL39L ENSG00000248996 RPL10P15 NGRN RNU4-9P SYT14 FMNL1-AS1 CLPS AP002770.1 MIR3680-2
RN7SL68P LIPT2 NRBF2 ERRFI1 MIR609 ERP44 BZW1-AS1 APOL3 H2BC4 ZBTB21 DVL3 SNORA21 ANKMY1 PRSS12 STEAP1 ENSG00000266256 RPS3 IL5 ITGB1 ENSG00000142539 CAVIN2 TCEANC2 MANF PPP6R3 SCAANT1
ENSG00000236527 LAMP1 MAPK6 AGBL5 TMEM128 LIM2 TIMM50 LINC00028 EIF2B4 ENSG00000226435 NAGPA-AS1 CYGB BRD2 PIGB ENSG00000236514 ENSG00000253549 PPP1R2B CCT6P3 ZDHHC17 ENSG00000270427 S1PR4 TMOD1 KIF23 ENSG00000254727 ENSG00000275834
SYNDIG1 CALM3 BCL2L11 GBA1 CD84 GTF2A1-AS1 RN7SL363P SLC1A5 SLC2A6 LINC02356 AP2A2 GAB1 YIPF7 HNRNPA2B1 SCPEP1 ENSG00000235910 ENSG00000234784 DNAAF19 ENSG00000259712 CCDC107 AC112907.1 CPAP ENSG00000247699 SLC4A7 LOC124900228
MIER1 ADTRP RPL23P3 NAA16 MT-TH CSNK1A1 DNAJA2-DT RPL34P10 SVBP ENSG00000271002 ESYT2 UPF1 RAP1GDS1 CCL22 ZNF232-AS1 RPL29 NFYB ENSG00000212127 CENPS MEGF8 RAB28 DIS3L2 AC145285.6 CLK4 ENSG00000214439
ITFG2-AS1 SULT1A1 AC067852.3 ENSG00000258048 KTN1 SUGP2 DUSP18 NRXN3 IGLV5-45 HSCB ENSG00000261147 AC084125.3 TDRD10 PRAME-AS ZSCAN9 PRNP FBN2 ZNF362 CCDC142 DNPH1 CD276 GTF2H2C PICK1 TCEA3 EVI5
BAP1 LRRC51 TMEM117 SPATA2L ENSG00000256861 IL2RG MIR23B DYNC2I1 ETFRF1 UBE2M ENSG00000272057 UQCRQ PRDM10 ENSG00000262481 CWC27 ENSG00000279886 TRMU LOC388248 ENSG00000277583 MRFAP1 OVCA2 WARS2-AS1 PFN4 AC104564.4 AIMP2
SERPINE2 LOC107984948 ZNF576 ZNF783 TTC32 ENSG00000188365 DPM2 ID2-AS1 SART1 ODR4 LINC01255 EBI3 OCIAD2 ZNF140 EIPR1 ADGRG3 VAT1 ARFGAP1 P3H2 PLAGL1 GMEB2 ACIN1 AL359182.1 RGCC ENSG00000273331
BDH1 ALKBH3 ABCC8 FOXM1 ENSG00000196951 ENSG00000243044 AATBC FBXO22 HPS3 FAM133B CCAR2 DDI2 NMT2 MYEOV PPP1R35-AS1 MIX23 NICOL1 LRRC37A5P TSNARE1 EMC3 OAZ1 ENSG00000267402 SLC19A2 GLE1 ALDH6A1
DZIP1L H3P36 MLLT3 TRIM34 NOG CYP4V2 SMPD2 DDC-AS1 IL3 MIR3187 SLC25A4 POLD2 HLA-DMA IQCH-AS1 TEP1 FBXW5 RN7SKP192 AL161756.1 ENSG00000270024 SKP1 FAM120AOS ERMP1 TBX6 LOC105378933 SETD5
DOK7 DPH5-DT AC092119.3 RPS2P32 ENSG00000196605 CCNH MSRB1 ENSG00000274086 AC002094.4 FH VWA5B2 ENSG00000260658 SNORA5C USP33 MARS1 PAFAH2 ATP6V1D ELP5 CBLB BCAN-AS2 FREM3 PCED1A MSMP TSSC4 ITGA2
ENSG00000272869 PCLAF PDXP ENSG00000233236 SOCS3-DT AKR1A1 ENSG00000259753 ZCRB1 DSC2 LYPD6B LOC100419293 PTOV1-AS1 AL139099.4 RAB9B PHLDB2 RASSF1-AS1 NHLRC3 CHRNE DLX2 ENSG00000228404 DPH7 PPP1R15B PRAG1 SUPT20H AC105105.1
ZNF561 ENSG00000234658 SLC12A8 GPR137C ANK3 ABAT ENSG00000233766 RN7SL774P HTR7P1 PAXIP1-DT PRKAG1 H2BC3 NTNG2 RPS13 SMARCA5 ENSG00000250634 UBR2 ZNF227 GS1-24F4.2 CABP4 IGHV5-78 CBX1 NKAPP1 ZBTB33 WDR76
MSH4 PTPN7 ENSG00000277524 ST13 SARNP BAZ1A PRSS48 APOL6 ARMC9 NPNT ATF6-DT EPN2 POLR3E TOP3A DOCK8 SRP54 SIL1 ERO1B TMEM94 ANGEL2 CDCA5 AC005479.2 MINPP1 LAIR1 ZBTB47
CREB3L2 ZMIZ1 NHP2 ARHGAP17 LIMA1 FAM168B FAM124B SRPK3 RNF25 JOSD2 FANCM ATF6 MIR320A CCNF ELAC1 PXMP2 AF131216.4 AC005229.4 PLCD4 ADGRG5 MIS18BP1 LINC02900 BCRP7 NSMCE2 FAM86EP
CD3G MFSD2A LRRK1 VDAC3 KCNAB2 LEPROT MIR200B CACNA2D3 DUSP10 GOT1-DT RFX7 TCF7L2 LINC00484 KLF4 LSM14B ENSG00000282278 H2AZ1 MIR6090 MRPS28 AIG1 ENSG00000249334 TEKT5 PICART1 TSPAN14 KBTBD3
AL121672.1 MIR4525 STIL ENSG00000283299 ACRBP SH2D3C SLC22A20P ENSG00000263212 NR2C2 ENSG00000259863 LANCL1 DHRS7 AL512303.1 E2F2 RPL26P5 STAT1 AL391262.1 MICALL2 RAP1A SPRED1 TBL1XR1 ZNF540 H1-4 PAFAH1B2 ZNF438
ENSG00000180385 AL512288.1 GRM7-AS3 PPP1R14A GTF2H4 ENSG00000267519 SLC9A1 AC007029.1 ENSG00000246877 OTUD3 PEX39 ZNF544 DHX57 SLC52A2 TFAP2E-AS1 MAP6D1 ABI3 SEPTIN5 AP001062.1 MIR875 DENND3-AS1 MSS51 SNORD3J AP000842.1 SEL1L
DACT3 ARHGAP19 LOC105376060 ANKRD20A11P CD99L2 FGF13 DYRK2 ACSS3 FHAD1 ANAPC16 CALHM6 BIRC5 PRKCB LAMTOR5-AS1 C3orf62 RBM14 GALNT1 EDIL3 SYP TLCD5 PDIA2 IFT57 STX18-AS1 ENSG00000256982 ZSCAN29
CCDC184 AC100778.3 AL928654.2 POLR2E XNDC1N GSAP CSTF1 DUSP26 CYBC1 CD81 BLVRB KDM7A CSNK1E KRT8P12 LINC02731 MKS1 KRABD4 AC007250.1 HSPBP1 LOC101929488 ZNF654 NUB1 LRRC77P AC051619.4 ENSG00000275198
AIMP1 RPL7AP60 U47924.1 MTHFSD TNFSF15 FBXL8 CRBN LOC101928965 GSN-AS1 TXNRD2 DIP2C ARHGEF6 NOL10 ZNF277 MAPK9-DT CA14 SNHG12 TLR10 MEGF10 ANKRD36C IFI30 UBE2CP2 EBAG9 POLR3A NEB
MYSM1 SAP30L-AS1 ENSG00000235189 ATP12A CABLES2 GNG10 NINJ2-AS1 CFAP276 SOX12 PMF1 MYBPH UBXN2A CBFA2T2 LPCAT3 SCAP ERMAP LRIG3 ARF5 CUL2 HYCC2 BCL2L2 SECTM1 MND1 RPL17-C18orf32 AP001922.6
ENSG00000269588 PSME3IP1 PI4K2B THAP2 PGPEP1 ZSCAN31 GLCE IRAK3 LIG4 CLPTM1 PIK3AP1 PTS LOC101926907 AP005131.3 SPP1 SLK ENSG00000225173 KIF9 LOC124904917 NT5DC3 ENSG00000268364 IFTAP PRKAG3 DUT RNU2-37P
XDH GYPC TMEM51 ENSG00000226405 SGPP1 PIK3R5-DT ORC2 MIR27A ZNF682 ENSG00000243024 SLC7A6 SMIM14 GGA1 CTH H4C12 EHD1 MAGIX ANXA1 LINC02980 ENSG00000279344 ACOT13 RBBP5 APOBEC3D ENSG00000183308 CERS4
KCNIP2-AS1 SPATA4 ENSG00000214264 ENSG00000268267 HTT EIF3F KLC2 ANXA4 HPS5 LYSET RICTOR RHOB CASC3 ENSG00000256500 SEMA7A GGCX NEMP1 PTPN22 ENSG00000280376 AL353801.1 IGHV2-70D PLXNB3 DNAJC24 KBTBD4 ALK
ENSG00000278217 SRD5A3-AS1 CACNA1D HES5 MIR4488 ENSG00000251516 AC013565.3 LINC02609 ENSG00000222744 MRPS23 BAG5 IDS ADAM8 PRECSIT SLC9A6 WFDC3 RNU6-1306P WDR73 MRFAP1L2 ENSG00000230438 RNASEH2A TECPR1 ENSG00000232022 TNFRSF10B TMEM52B
ENSG00000186543 PHF6 CDK2AP1 ATP5PO POLR3D VGLL4 IL18RAP LOC101927557 ARHGAP42-AS1 FABP5P3 AC026202.3 ENSG00000176043 P3H2-AS1 SEPTIN9 ZC4H2 ATG9B LINC03014 GPT AC254629.1 RNU2-25P ARPP21 CIAO2B MYBL2 AC007463.1 ATP2A1
MAP4K5 VPREB1 NMNAT1 AC007834.1 SORT1 ZNF726 MYH7B HK3 DDX28 ELOC THSD4 AC026770.1 ENSG00000268849 GNB1L RHOF AL135905.1 FBXO46 LRRC47 MTERF1 CHCHD10 KIFAP3 LINC03015 BBS4 NCOA5 RNU6-230P
ENSG00000279300 LINC01531 ENSG00000228327 ARL14EP ENSG00000260430 WDFY2 CFAP20DC MCF2L2 PPP1CB GGA3 MYCT1 RXYLT1 GRAP2 ENKD1 ENSG00000243495 ENSG00000248571 ARHGAP33 DXO METAP2 ENSG00000175170 CCDC124 SERINC2 ENSG00000231916 HMOX2 CCDC77
ENSG00000257883 PNMA8C SEH1L UBR4 ATE1 CLCN7 PITPNC1 GMDS CPEB1-AS1 ENSG00000235944 TCAIM ANAPC13 TMX1 AL136301.1 SMYD5 STYK1 ARHGAP32 PLEKHH1 ELOVL1 TH2LCRR SLC60A2 CKS1B SPATA33 MEAK7 USP25
LRWD1 SHLD1 IGLV3-6 DENR AP000692.2 SPIN3 SPATC1L ENSG00000247199 FMO5 DNAJC12 CAPN7 ENSG00000271949 RNU6-8 TMEM259 TFCP2L1 CPNE5 VANGL2 AC021594.2 HOMER1 HMGN1P12 PGAP1 ARPC4 CTSB FKBP11 ENSG00000237276
AC008572.1 NADK2 LTB4R CDKN2B FAM169A TRAF3IP3 ENSG00000211678 ORC5 AFG1L MDFIC TLE3 LRRC45 RXRB NDFIP2 NR2E3 ENSG00000235790 AL031963.1 RNU6-675P AC012615.1 RPL37 BCDIN3D PTH2R DYNC1I2 OSBPL9 NUDCD2
HEY1 AL358473.1 RPS25 ABCC11 TSEN54 ERMN ENSG00000215478 ENSG00000268186 MTUS1 CBFB ENSG00000231529 ENSG00000237139 ZCCHC4 RN7SL105P PAXBP1 RABGAP1L-DT SYNE3-AS1 RSAD2 DYNLT1 DCUN1D4 ENSG00000267751 FMN1 AC010485.1 ACAP1 ARF4
WDR91 SLC35A1 AC084082.1 LGALS1 EEF1AKMT1 HNRNPA1P49 ENSG00000279865 ZNF205 ZNF69 SLC41A2 REPS2 RTN2 UBE2E2 POMK COPS4 CHMP2B DTD1 POR MBP SLC25A26 FAM32A RBM14-RBM4 ASAP3 CMAHP AC133552.5
ENSG00000179082 MS4A7 UBE2R2 PPP1R10 SAMD12 AC090618.1 ENSG00000259347 NIPSNAP1 UXT-AS1 ENSG00000228340 LPP SERAC1 PRELID2 TPT1 AK2 UBP1 STUM RN7SL2 ENSG00000230400 DRC4 FNTA ENSG00000271918 COMMD3 SLC2A11 EIF3B

Factor: TCF3 (transcription factor 3)
